SOHLH2 (spermatogenesis and oogenesis specific basic helix-loop-helix 2)
Homo sapiens, ChEA3 tissue library, urinary

Content: genes co-expressed with the factor in samples of this tissue

Co-expressed genes (300):
MTND5P16 RP11-453E17.4 RPL21P32 RP4-700A9.1 NDUFB4P1 RP11-311B14.1 RP11-334A14.2 TIGD4 RP11-390G14.1 HSPE1P13 RP11-142L1.3 RP11-529H22.1 MSTN AC016577.1 RP11-392O18.2 MTND5P25 RP11-731J8.1 MTND2P23 HSPA8P19 GMCL1P2 CBX5P1 YBX1P3 LYG2 AC019070.1 GDI2P2
KLHL2P1 AC066615.1 MTND4P23 GTF2A1L HNRNPDLP2 RP1-206D15.5 PABPC1P7 RP11-382D8.3 MTCO1P46 RP11-157F20.1 RPL17P17 GAPDHP49 TBCAP3 RP11-568K15.2 RP11-365D23.4 RP11-568G11.4 LAMTOR5P1 AC140076.1 EEF1B2P7 PPP1R8P1 AC108868.3 RP11-580P21.1 AC008074.5 RP4-635A23.4 NPM1P39
TMPRSS11CP DUTP1 FCF1P7 RP11-588L15.1 RP11-537E18.1 RP11-420C9.1 AC068724.1 TAFA1 AC006994.3 MTND2P14 HMGN1P8 ATP6V0E1P2 AC074367.1 VPS26AP1 AC069063.2 DPRXP1 AC104058.1 RP11-386I14.3 AC009302.2 RP11-690I21.1 VPS26BP1 RPL31P20 MORF4L1P1 CIR1P2 RP11-537I16.2
RP11-50D9.4 AC006335.11 RP11-55C6.1 PTTG2 RP11-341N2.5 SERBP1P5 MTATP8P1 AC104304.4 GAPDHP27 NPM1P41 AC097721.1 AC006994.1 SETP12 RP11-488L18.6 TRIM60P14 EEF1B2P8 RP11-739N20.3 NDUFAF4P4 AC018463.4 CALR4P GAPDHP39 RPL12P20 MTAPP2 PTPN2P1 RP11-225N10.3
PTGES3P2 LRRC39 AC018892.3 RP11-562I5.1 TXNP6 ELOCP19 RP11-384A12.1 RP11-330C7.3 AC019097.7 AGGF1P10 TPM3P7 RP11-551G24.2 COPS8P2 RP11-592P9.3 AGGF1P3 RP11-272L13.4 MTND3P10 NAP1L4P1 RPL21P23 AC090960.1 RP11-359I18.1 FTH1P20 CETN4P RP11-206F17.2 EIF2S2P5
CATSPERE PDC HTR5BP HNRNPA1P66 RP11-231E6.3 HSPE1P25 RP11-641C17.2 RP11-315D13.1 RPL23AP30 ZBBX CH17-13I23.1 PRSS42P RP11-296O14.2 RP4-657E11.10 GBP7 RP11-134N8.2 C3orf49 HSPE1P19 RP11-478C1.8 EIF2S2P2 HSPA8P18 RP5-837O21.2 RP11-378J18.6 RAD51AP1P1 FTOP1
PJVK AC007256.5 MIX23P3 RPSAP16 AC006427.2 MTATP6P22 RP11-366M4.11 FAM204BP RPL6P2 BANF1P4 EEF1A1P32 RP11-4K3__A.3 MTND4P26 PP2D1 UBE2V1P2 RP11-201O14.1 RP11-293K19.1 RP11-814E24.3 RP11-341G5.2 RP11-182I10.1 RP11-775J23.2 RPL7P17 RP11-641C17.4 MYOZ2 GAPDHP33
RP11-255E6.5 SETP10 RP11-545A16.3 RP11-1008M1.1 LRRC66 AC016909.2 TRIM42 MTND2P29 AL356289.1 AC104651.3 PLSCR2 MRPS18AP1 LRRIQ3 MTND4LP13 PABPC1P1 RP11-343H5.4 RP11-320P11.1 APOBEC4 RP11-430L17.1 AC007919.19 MTND1P34 RP11-312B8.2 RPS26P15 SLC2A3P2 DNAJC19P5
MTND4P11 RPL23AP36 GAPDHP32 ALMS1P1 RLIMP2 SUMO1P2 RP11-203F10.6 RP11-624D20.1 LHCGR FCF1P8 GS1-304P7.2 NPM1P29 RP11-20I20.1 AC012065.5 RPL23AP40 AC073069.2 TBCAP2 MICOS10P4 WDR82P1 RPL7L1P9 KATNBL1P2 RP11-182I10.2 ANXA2P1 ZCWPW2 C1GALT1C1L
AC108938.3 RP11-301G23.1 RPL23AP17 RP11-144C15.2 FREM3 RP11-481N16.1 FCF1P2 PDCL3P4 RP11-218C23.1 AC007016.3 AC021106.1 CFAP57 AC009237.2 HNRNPA1P39 RP4-635A23.3 HMGB3P9 AC023271.1 AK2P2 RP11-780M14.1 HMGB3P14 RP11-360D2.2 DEFB122 RP11-216N14.7 SGO1P1 CTB-179I1.3
RPL18AP7 RNFT1P2 RP4-566D2.1 RP11-289A15.1 RP5-966M1.7 RP11-214J9.1 TEDDM1 KCTD8 CATSPERT ZNF501 RP1-224A6.8 STX19 RP11-475E11.2 TSPYL6 LDHAL6EP RP5-1056L3.3 RP11-744O11.2 ATP1B1P1 ABCG5 AOX3P ASB17 TSEN15P2 HNRNPA3P12 PDCD10 RPL7L1P13
LTV1P1 SEPTIN14P4 RP11-767N6.2 RP11-211A18.2 RGPD4 FSHR RP11-445J14.1 AURKAP1 AC009303.3 RP1-308E4.1 DUXAP1 MRPL57P3 RP11-305E17.4 AC069213.4 CIAO2AP2 RP11-427P5.2 RP11-629F19.1 NDUFAF4P3 AC092638.1 TPM4P1 NBPF2P MTCO3P39 PRDX3P4 TMED11P RPS24P8
